PMC8725436-12864 2021 8226 MOESM3 ESM.xlsx-Sheet1-Table S3 Target Molecules Of NFE2L2 And Their Directional Changes In The RNAseq Dataset From Fasted Vs 12Hrpf NFE2L2
Homo sapiens, Enrichr library Rummagene transcription factors

Study: PMC8725436
Set type: gene sets mined from supplementary tables of open-access papers
Resource: https://rummagene.com/

Genes (142):
- ABCB11 (ATP binding cassette subfamily B member 11)
- ABCG2 (ATP binding cassette subfamily G member 2 (JR blood group))
- ADCYAP1 (adenylate cyclase activating polypeptide 1)
- ALAS1 (5'-aminolevulinate synthase 1)
- APBA3 (amyloid beta precursor protein binding family A member 3)
- APOA4 (apolipoprotein A4)
- APPBP2 (amyloid beta precursor protein binding protein 2)
- ARF1 (ARF GTPase 1)
- ATF3 (activating transcription factor 3)
- ATF4 (activating transcription factor 4)
- ATF7 (activating transcription factor 7)
- BCL2L1 (BCL2 like 1)
- BNIP3 (BCL2 interacting protein 3)
- BRCA1 (BRCA1 DNA repair associated)
- C5 (complement C5)
- CALB1 (calbindin 1)
- CCN2 (cellular communication network factor 2)
- CCT7 (chaperonin containing TCP1 subunit 7)
- CDKN1A (cyclin dependent kinase inhibitor 1A)
- CDKN2C (cyclin dependent kinase inhibitor 2C)
- CHORDC1 (cysteine and histidine rich domain containing 1)
- CLPP (caseinolytic mitochondrial matrix peptidase proteolytic subunit)
- COL3A1 (collagen type III alpha 1 chain)
- COL4A2 (collagen type IV alpha 2 chain)
- COPS5 (COP9 signalosome subunit 5)
- CREG1 (cellular repressor of E1A stimulated genes 1)
- CTSD (cathepsin D)
- CTSK (cathepsin K)
- CUL1 (cullin 1)
- DAD1 (defender against cell death 1)
- DCTN3 (dynactin subunit 3)
- DDIT3 (DNA damage inducible transcript 3)
- DNAJB11 (DnaJ heat shock protein family (Hsp40) member B11)
- DNAJC3 (DnaJ heat shock protein family (Hsp40) member C3)
- DYNLL1 (dynein light chain LC8-type 1)
- EIF4G2 (eukaryotic translation initiation factor 4 gamma 2)
- ENTPD5 (ectonucleoside triphosphate diphosphohydrolase 5)
- EPHX1 (epoxide hydrolase 1)
- FABP1 (fatty acid binding protein 1)
- FKBP5 (FKBP prolyl isomerase 5)
- FMO1 (flavin containing dimethylaniline monoxygenase 1)
- FOXO3 (forkhead box O3)
- FXYD1 (FXYD domain containing ion transport regulator 1)
- FYRD1 (FYRN and FYRC domains INO80 complex interactor 1)
- G6PD (glucose-6-phosphate dehydrogenase)
- GADD45G (growth arrest and DNA damage inducible gamma)
- GCLC (glutamate-cysteine ligase catalytic subunit)
- GCLM (glutamate-cysteine ligase modifier subunit)
- GPX1 (glutathione peroxidase 1)
- GSR (glutathione-disulfide reductase)
- GSTA1 (glutathione S-transferase alpha 1)
- GSTA2 (glutathione S-transferase alpha 2)
- GSTA3 (glutathione S-transferase alpha 3)
- GSTA5 (glutathione S-transferase alpha 5)
- GSTM1 (glutathione S-transferase mu 1)
- GSTM5 (glutathione S-transferase mu 5)
- GSTP1 (glutathione S-transferase pi 1)
- HERPUD1 (homocysteine inducible ER protein with ubiquitin like domain 1)
- HM13 (histocompatibility minor 13)
- HSP90AA1 (heat shock protein 90 alpha family class A member 1)
- HSP90AA4P (heat shock protein 90 alpha family class A member 4, pseudogene)
- HSP90B1 (heat shock protein 90 beta family member 1)
- HSP90B2P (heat shock protein 90 beta family member 2, pseudogene)
- HTATIP2 (HIV-1 Tat interactive protein 2)
- HYOU1 (hypoxia up-regulated 1)
- ID1 (inhibitor of DNA binding 1)
- IDH1 (isocitrate dehydrogenase (NADP(+)) 1)
- IFRD1 (interferon related developmental regulator 1)
- IL1B (interleukin 1 beta)
- KEAP1 (kelch like ECH associated protein 1)
- LMNA (lamin A/C)
- LPL (lipoprotein lipase)
- MAFF (MAF bZIP transcription factor F)
- ME1 (malic enzyme 1)
- MOGS (mannosyl-oligosaccharide glucosidase)
- MSMO1 (methylsterol monooxygenase 1)
- MST1R (macrophage stimulating 1 receptor)
- NARS1 (asparaginyl-tRNA synthetase 1)
- NBR1 (NBR1 autophagy cargo receptor)
- NCKAP1 (NCK associated protein 1)
- NEUROD1 (neuronal differentiation 1)
- NFE2L1 (NFE2 like bZIP transcription factor 1)
- NFE2L2 (NFE2 like bZIP transcription factor 2)
- NFE2L3 (NFE2 like bZIP transcription factor 3)
- NGEF (neuronal guanine nucleotide exchange factor)
- NOCT (nocturnin)
- NUCB2 (nucleobindin 2)
- OSGIN1 (oxidative stress induced growth inhibitor 1)
- PDIA3 (protein disulfide isomerase family A member 3)
- PDIA4 (protein disulfide isomerase family A member 4)
- PDIA6 (protein disulfide isomerase family A member 6)
- PIP5K1C (phosphatidylinositol-4-phosphate 5-kinase type 1 gamma)
- PKIA (cAMP-dependent protein kinase inhibitor alpha)
- PLIN2 (perilipin 2)
- PPIB (peptidylprolyl isomerase B)
- PRDX1 (peroxiredoxin 1)
- PSAT1 (phosphoserine aminotransferase 1)
- PSMA5 (proteasome 20S subunit alpha 5)
- PSMA7 (proteasome 20S subunit alpha 7)
- PSMB1 (proteasome 20S subunit beta 1)
- PSMB3 (proteasome 20S subunit beta 3)
- PSMB4 (proteasome 20S subunit beta 4)
- PSMB5 (proteasome 20S subunit beta 5)
- PSMB6 (proteasome 20S subunit beta 6)
- PSMC1 (proteasome 26S subunit, ATPase 1)
- PSMD1 (proteasome 26S subunit, non-ATPase 1)
- PSMD11 (proteasome 26S subunit, non-ATPase 11)
- PSMD12 (proteasome 26S subunit, non-ATPase 12)
- PSMD13 (proteasome 26S subunit, non-ATPase 13)
- PSMD14 (proteasome 26S subunit, non-ATPase 14)
- PSMD3 (proteasome 26S subunit, non-ATPase 3)
- PSMD4 (proteasome 26S subunit ubiquitin receptor, non-ATPase 4)
- PSMD7 (proteasome 26S subunit, non-ATPase 7)
- PTGS2 (prostaglandin-endoperoxide synthase 2)
- PTPRB (protein tyrosine phosphatase receptor type B)
- SEC23A (SEC23 homolog A, COPII component)
- SERPINE1 (serpin family E member 1)
- SHC1 (SHC adaptor protein 1)
- SLC16A2 (solute carrier family 16 member 2)
- SLC1A1 (solute carrier family 1 member 1)
- SLC1A4 (solute carrier family 1 member 4)
- SLC2A1 (solute carrier family 2 member 1)
- SLC30A4 (solute carrier family 30 member 4)
- SLC35A2 (solute carrier family 35 member A2)
- SLC35B1 (solute carrier family 35 member B1)
- SLC7A8 (solute carrier family 7 member 8)
- SNAI2 (snail family transcriptional repressor 2)
- SOD1 (superoxide dismutase 1)
- SREBF1 (sterol regulatory element binding transcription factor 1)
- SRGN (serglycin)
- SRXN1 (sulfiredoxin 1)
- TALDO1 (transaldolase 1)
- TFAM (transcription factor A, mitochondrial)
- TMED2 (transmembrane p24 trafficking protein 2)
- TXN (thioredoxin)
- TXNRD1 (thioredoxin reductase 1)
- UBE2K (ubiquitin conjugating enzyme E2 K)
- UGDH (UDP-glucose 6-dehydrogenase)
- USO1 (USO1 vesicle transport factor)
- VCP (valosin containing protein)
- VEGFA (vascular endothelial growth factor A)
- XBP1 (X-box binding protein 1)
